vulB2 posterior
Caenorhabditis elegans, Alliance of Genome Resources curated wild-type expression

Hermaphrodite vulva

Identifier: WBbt:0004435
Parent terms: is a vulB2

Genes expressed here (2):
- mab-5 (Homeobox protein mab-5): (Nematoda Life Stage, immunohistochemistry) PMID:8103754
- nhr-57 (Nuclear hormone receptor family member nhr-57): (Nematoda Life Stage, in situ reporter) PMID:31126994
